egg coat formation
Danio rerio, Gene Ontology annotations

Construction of an egg coat, a specialized extracellular matrix that surrounds the ovum of animals. The egg coat provides structural support and can play an essential role in oogenesis, fertilization and early development.

Identifier: GO:0035803
Parent terms: is a cellular process involved in reproduction in multicellular organism; part of oogenesis
Child terms with annotated genes: vitelline membrane formation (1)
Aspect: biological process
Evidence codes: IBA biological aspect of ancestor; IEA electronic annotation; IMP mutant phenotype

Genes annotated directly (6):
- stm (starmaker): acts upstream of or within, IMP (occurs in fertilization envelope) PMID:35128429
- zp3c (zona pellucida glycoprotein 3c): involved in, IBA
- zp3a.1 (zona pellucida glycoprotein 3a, tandem duplicate 1): involved in, IBA; IEA
- zp3d.2 (zona pellucida glycoprotein 3d tandem duplicate 2): involved in, IBA
- zp3.2 (zona pellucida glycoprotein 3, tandem duplicate 2): involved in, IEA
- zp3.1 (zona pellucida glycoprotein 3, tandem duplicate 1): involved in, IEA

Further genes annotated to more specific terms (1):
- vtg2 (vitellogenin 2)
